Accumulation of muscle fiber myotilin
Homo sapiens, Human Phenotype Ontology gene annotations

Immunohistochemistry shows accumulation of myotilin protein in the muscle biopsy.

Identifier: HP:0030227
Synonyms: Accumulation of muscle fibre myotilin
Parent terms: is a Abnormal muscle fiber myotilin

Genes with this phenotype in their diseases (1):
- SNUPN (snurportin 1): muscular dystrophy, limb-girdle, autosomal recessive 29 (OMIM:620793, 3/3)
